# sudy

Organism: Homo sapiens
Source: Harmonizome dataset GeneRIF Biological Term Annotations
Set type: biological term
Association: gene-biological term associations from literature-supported statements describing functions of genes
Measurement: association by literature curation

Genes (8):
- BCL2L11 (BCL2 like 11)
- TCF7L2 (transcription factor 7 like 2)
- ATXN3 (ataxin 3)
- RHOB (ras homolog family member B)
- GPHA2 (glycoprotein hormone subunit alpha 2)
- ISL1 (ISL LIM homeobox 1)
- TRPC4 (transient receptor potential cation channel subfamily C member 4)
- THBS1 (thrombospondin 1)
